# positive regulation of viral translation

Organism: Canis lupus familiaris
Source: Gene Ontology annotations
Aspect: biological process
Evidence codes: IEA electronic annotation

Any process that activates or increases the frequency, rate or extent of viral translation.

Genes annotated directly (2):
- ATG12 (autophagy related 12): involved in, IEA
- ATG5 (autophagy related 5): involved in, IEA

Identifier: GO:1904973
Synonyms: positive regulation of viral protein anabolism; positive regulation of viral protein biosynthesis; positive regulation of viral protein biosynthetic process; positive regulation of viral protein formation; positive regulation of viral protein synthesis; up regulation of viral protein anabolism
Parent terms: is a positive regulation of viral process; is a regulation of viral translation
Regulates: positively regulates viral translation
